microRNA set: RORC
Species: Homo sapiens
Database: miEAA, miRTarBase mature

microRNAs (5):
- hsa-miR-148b-3p
- hsa-miR-26b-5p
- hsa-miR-335-5p
- hsa-miR-30b-3p
- hsa-miR-1236-3p
